# oxideinduced

Organism: Homo sapiens
Source: Harmonizome dataset GeneRIF Biological Term Annotations
Set type: biological term
Association: gene-biological term associations from literature-supported statements describing functions of genes
Measurement: association by literature curation

Genes (9):
ATF6, BCL2, CAPN1, DDIT3, ITPR1, KCNMA1, MMP1, MMP13, TP53
